GO term: cytoplasm (part 2 of 2)
Species: Sus scrofa
Database: Gene Ontology annotations
Description: The contents of a cell excluding the plasma membrane and nucleus, but including other subcellular structures.
Identifier: GO:0005737
Parent terms: is a cellular anatomical structure; part of intracellular anatomical structure
Child terms with annotated genes: cytoplasmic ubiquitin ligase complex (10); protein phosphatase type 1 complex (19); cytoplasmic exosome (RNase complex) (11); phagophore assembly site (32); polkadots (1); mitochondrion (1384); vacuole (546); endoplasmic reticulum (1443); endoplasmic reticulum-Golgi intermediate compartment (71); Golgi apparatus (1058); cytosol (2782); eukaryotic translation initiation factor 2 complex (6); eukaryotic translation initiation factor 2B complex (6); eukaryotic translation initiation factor 3 complex (14); eukaryotic translation elongation factor 1 complex (3); nascent polypeptide-associated complex (4); cytoplasmic microtubule (90); neurofilament (5); cell cortex (223); phosphorylase kinase complex (5); protein farnesyltransferase complex (2); Rab-protein geranylgeranyltransferase complex (3); phenylalanine-tRNA ligase complex (2); eukaryotic translation initiation factor 4F complex (8); sarcoplasm (52); glutamate-cysteine ligase complex (2); translation release factor complex (3); membrane coat (81); SNARE complex (37); SCAR complex (11); PAN complex (2); cytoplasmic vesicle (1495); N-terminal protein acetyltransferase complex (8); Atg12-Atg5-Atg16 complex (5); proteasome storage granule (2); methylosome (11); pICln-Sm protein complex (6); SMN-Sm protein complex (16); Scrib-APC-beta-catenin complex (2); keratohyalin granule (1); cytoplasmic ribonucleoprotein granule (170); UFD1-NPL4 complex (2); microbody (106); glycogen granule (1); RAVE complex (2); contractile muscle fiber (170); multi-eIF complex (1); tricarboxylic acid cycle heteromeric enzyme complex (11); electron transfer flavoprotein complex (2); perinuclear region of cytoplasm (434); signal recognition particle (13); Ski complex (3); germ plasm (20); phagophore (3); histone mRNA stem-loop binding complex (1); FHF complex (3); translation initiation complex (2); cytosolic translation preinitiation complex (15); homomeric SMAD protein complex (1); WASH complex (12)
Aspect: cellular component
Further genes annotated only to more specific terms: 4520
Evidence codes: EXP inferred from experiment; IBA biological aspect of ancestor; IDA direct assay; IEA electronic annotation; IMP mutant phenotype; ISS sequence or structural similarity

Genes annotated directly: located in, IEA, continued:
SKIC3 POP7 LRRC18 PHACTR1 RB1 CNKSR3 TFDP1 LAMTOR2 CUL3 ABCA3 HOMER1 DGKB ARHGEF18 NEMF SYNCRIP SPTBN1 NTAN1 PRSS36 SIRT2 SLC30A4 RBM45 GCG PROX2 CDC25B NKIRAS2
FBXL12 RAB27B ZFP62 RUNX2 TRIP4 ABL1 UBXN2A FANCI CD81 FBXL3 RIC8A PKHD1 PHLDA3 PANK4 CYGB PNKD SPSB4 NEB COPG2 PPP1R14B USP45 POLD3 SIAH1 SERPINB11 QTRT2
IFT88 EPN2 UTP11 WDR20 SCFD1 FATE1 STAU2 THSD1 CRLF3 WHRN ILKAP METTL21C TULP1 LZTFL1 MAF1 NANOS2 METTL6 SPTBN5 UNC13A LDLRAP1 A0A8W4FE10 CEMIP TNIP3 ALOXE3 WDR47
FABP2 PDZRN3 VSX2 LACC1 GHRHR LOC110255312 PSMB10 STARD10 PABPC1 PPIL2 MMADHC SYK UPP1 RPL22L1 GMEB2 TNKS BAG6 TBX5 RNF157 STAP1 USP10 TRAPPC4 FRMD6 RAD9A YWHAQ
A0A8D0P6A0 STAM SPSB1 CELF1 SNX4 ATP6V1B2 HNRNPDL A0A287BLX7 F1SMQ1 PSMA7 NPAS2 CDK20 MARCHF7 TMC6 ASAH2 PRMT3 RPS10 ELAVL4 DYNC2I2 SBF1 DAZAP1 MVK NUTF2 VSTM2L E4F1
GTF2A1L PSMC3 ITSN2 EPM2AIP1 PDRG1 LRRC51 RRP7A IER5 SH3BP5 INPP4A FGFR1OP2 SEPTIN5 DIAPH3 A0A8W4FMQ3 POLR3A NDFIP2 PKNOX1 DNAJC2 NGFR SRP72 SRC PGD GPS1 HAND1 TCF3
TRIM2 RAMP2 ALKBH3 LGALS3 KYNU FERMT1 PANK2 SERPINB6 SHANK2 GEMIN5 KRT31 TIGAR INTS5 STAB2 ELANE DTX3L RNF220 SPATC1L MAP2K7 RAB29 ARHGEF1 RALGAPA2 F1RTE2 FBLIM1 RAB15
ATP2C2 RAB11A HIF3A A0A287AV28 TFG SHMT1 CRYGC TMED6 DVL2 PFN4 PRMT5 QARS1 CDA GNPNAT1 BICD2 DDX41 TXN VAT1 TEKT1 GRIP2 A0A287ADF8 IRX3 ATP1A2 IFIT2 RHBDF2
ITPR3 VAPB AP3D1 KARS1 MYO16 IFI44 MERTK A1CF NEK1 NEK6 LZTS1 HYDIN RGS3 SPAG1 METTL16 SMAP2 F1SHL4 ASCL2 ARFGAP2 A0A286ZRA1 AGAP1 SLA PCSK7 MORN4 A0A287ATQ7
GPN1 PLEKHM2 INKA1 ZNFX1 LOC100737030 ATF4 TENT5C TUT4 MAP3K8 A0A286ZI20 ZNF804A KIF13A IRF5 A0A8W4F7Q6 ENTHD1 PIK3CA BANF1 LYN CAPG RRAGD LOC110261633 CAPZB OSBPL1A RNF4 NXT2
NDRG3 RAP1A TMED4 POMC LONP2 CA6 TGM3 PYCR2 CCT6B PECAM1 TP73 GRSF1 UBQLN1 DDT CRNN NXF1 TAFA2 NOSIP NME7 RAB3GAP2 LOC102166335 PRSS33 HYKK KRT15 NEURL1
ADI1 M6PR RPS3A PADI2 LOC100517161 ECT2 GALK1 PSMC2 GLTP SNCB LOC106507512 PAN3 MICAL1 PIK3AP1 SEPTIN2 NOXA1 SRP68 CABP4 PARN F1RZ35 A0A8W4FP56 TBCA ROBO1 ASB10 THRSP
FZD9 RNF125 INTS9 ZNF189 A0A8W4F8G1 MPP4 VPS28 CTCFL ARNT2 FOXK2 KRT73 SRSF3 A0A8W4FN03 NOTCH1 ARFGAP1 KRT28 MAST3 CDC6 UBE2Z ANP32E MATK EIF2D KRT84 MYRIP CDC42BPB
BMAL2 EIF3A SH3GL1 A0A8W4FAX5 TMED11 JAK2 LDHC A0A287B5P1 WSB1 NUCB2 LOC145303668 MMS19 POU4F2 DEPP1 ECRG4 NXT1 DDX19B FARP2 RAB5IF ENOPH1 THOC2 BUB1B PODN TBC1D24 SALL4
TRIM36 MVB12A IFI44L OAS2 NAA40 MTSS2 DNAJB11 FOXP3 FOXO3 TPP2 SNX19 NOS1 CD163 TEX10 SMU1 PEX1 FBXO45 DSTYK FOXR1 GPATCH3 RHPN2 IL1RAPL1 GPRASP2 KDR PRSS50
IL12A A0A287A550 RAB7A RPL35A SFTPB CDCA7L KRT39 NGLY1 SNUPN PRKCD CHML LOC100155249 DCDC2C PDE4A NRL RAPGEF2 PLOD2 CATIP SPACA9 ARID3A CLINT1 GDI2 CCDC89 BCAS3 SPMIP6
E2F1 A0A286ZNZ8 SPAG5 SACK1A TRIT1 ASB2 DBN1 BOK ANKRD16 JAK3 SRPX2 RBKS LAMB1 SOX30 LPGAT1 KRT1 PPP1R12B PRDX4 ABHD14A FABP1 NCBP1 NRBP1 PEX6 IVL ERRFI1
TEKT5 RBM27 CMIP FABP6 LOC100512795 GTPBP4 CREG1 APOB CHMP2B TYMS A0A287AW71 ENO3 CBR1 COL21A1 TMED2 CPE ITPA PPA2 OSBP TFCP2L1 ANAPC16 WDR83 YAP1 TXLNA STX16
FBXL17 SNRPF TTLL10 GRIP1 ELF3 DENND3 ASPNAT CLUH STAT6 CEP295 NAF1 INTS11 EPS8L2 TNFAIP1 UNC13C LRP2BP SMC2 GSTA1 MTRR ZC3HAV1 MEOX2 PEX5L A0A4X1VT12 ZNF354C SHROOM4
STX19 F2Z522 PIP5K1B LOC100513119 ZNHIT3 PRKD1 ZMIZ1 RRAGA SPINK5 KRT10 A0A8D0NJI6 PGPEP1 TSC22D3 HEMK2 UBC ATL1 LRIG2 DNALI1 PIWIL1 UBAP2L ETF1 DPF2 PIDD1 DCX FRMD4B
KRT8 FCHSD1 DOC2B TTC7A SPHK1 PTPRH THOC1 ATP5MC1 F1SPV5 EFNB1 A0A287BD08 SCAND3 TPI1 PHLPP2 MIER2 TP63 LOC100626722 TENM4 SFTPD SACK1E NOX4 RARA SPTBN4 CA8 SLC7A6OS
NT5C1B CNOT6L MMP12 PARD6G A0A8W4FLU3 TOR4A ANKRD13A STARD4 CEPT1 MAST4 SETDB1 ASB6 IRAK1BP1 A0A5G2QAN6 CCDC120 SCRG1 NUDT6 PSMD10 DBNDD2 GPER1 PIWIL2 NDUFAF6 MELK UNK CAPS
EXOSC1 A0A8W4FJX4 EIF3E ARHGEF28 FBXL20 MAGED1 GPR15 JPT2 DAO KATNB1 GHRL PATL1 PABPN1 ABCD1 PPP2R2B RFX2 SPECC1L EIF5A PSMA3 F1SNW5 A0A287AWU5 RABEP1 ERC1 KRT20 NR1H2
GULP1 NEK9 YTHDF3 GSDME ZFYVE9 ATP6V0B RAB32 PARD6B GPT ZCCHC2 TENT5B TULP4 MAD1L1 RHEBL1 TUNAR PELO LANCL1 A0A8W4FH83 FLNC TAF8 ASAP3 RMND5A EIF5A2 DTNA RP2
EEF1AKMT1 RTKN2 ENDOU DTX4 MFF STRN GRAMD2B ETHE1 UNKL LOC100621521 CKAP5 MLPH LOC110261636 A0A287AK40 BRCC3 VAMP7 CAV2 GUCY1B1 PKD1 GSTK1 INTS13 SOD3 CNRIP1 A0A8W4FIM7 IFIT3
LASP1 SERPINB7 RCAN1 TSPAN1 CACNA1G SLC30A5 ILF3 SYNE2 UPB1 CARM1 FEM1C NAP1L1 RAPGEF1 PPP1R14D CCDC8 ANKRD6 CCAR2 DLX5 ATP9A DPYS CYTIP KAT14 DHX33 TRIM16 ADH4
LAMP1 PRKD3 RAPGEF4 TSPAN33 TAP1 GEMIN6 BRCA2 IARS1 IGBP1 UFL1 NUAK1 BIN2 POGZ STX17 F1S0K0 KRT35 CYBA CHM KCNN3 PLCD3 PURA MYBBP1A LOC100156775 SMYD1 RHOBTB3
ATP5MC3 CTSD MLX LOC110261142 DDX25 RAD51C NAA10 A0A8W4F892 ATP9B RPL26 PBX1 ERAP1 ARHGAP45 VPS25 MTURN NT5C1A HYPK PTK6 SIX4 SH3GLB1 ATP5F1B GLRX DGKH KRT18 PCBD1
CNTLN METTL2A RPAP2 LURAP1 CACNA1S DMP1 DCP1B MAPRE3 NME8 NAA16 EIF3M DCT WDR77 STXBP6 COLEC10 PID1 A0A5G2QIU1 PLA2G4E IQGAP2 MTRF1L QTRT1 LRATD2 RRM2 SLC26A7 TPPP2
CAVIN3 PCSK9 EPS8L1 TXNL1 MEOX1 DIAPH1 HDAC3 TLR2 PSMG1 KDM3A GSDMD SPARC ANKRD45 AHRR NLRP2B SYT8 ELP1 MADD KRT3 TMED1 SRPK2 BABAM2 TELO2 SHARPIN ABCA14
DCAF7 RNF25 CHAF1B ABRAXAS2 SMYD3 DDX50 BHLHA9 DTX1 ACOT13 TRAK1 RELB ARHGAP10 DOCK10 CYFIP2 LYPLA2 PTHLH ZBED6 RAB12 LRRK2 ARHGEF10L USP8 PTPRE NELFB SPTBN2 ERAP2
USP13 HDAC8 EEIG1 CSE1L NASP HHEX UTRN MLYCD AKAP10 RANBP1 MLXIP NPAT MBNL2 BIN3 RPL38 HTT ATG12 ARMCX3 TRAF3IP2 REXO2 IQGAP1 CPAP ZFP36L1 OGA NMT2
USO1 COPZ1 SAMD4B NPEPPS ZFP64 CXXC4 MRM1 ATG14 SND1 USH1G PLAT NOS2 LOXL3 LARP6 CCHCR1 ZNF782 ERBB2 ZNF622 SLC2A1 SFT2D3 HEYL FER BNIP1 CAMK1 MAPK8
NUPR1 TRIM56 RAVER1 SQSTM1 LOC100516036 SMURF1 TNKS2 RBM14 SGIP1 MPHOSPH8 MRE11 DNAH3 NTRK3 USP11 HYLS1 APBB1 LPXN SNAI1 CDH11 LOC100512212 WDR37 INPP5J CNOT8 SLC30A2 RIC8B
MAGEB10 LOC106506400 ATP6V0C CRABP2 UEVLD TUBB4A GTSF1 GPRASP3 CERT1 RNF207 GEMIN2 DMAP1 PKN2 PRKCQ NUDT9 AAMP ADGRG6 CLDN10 PLEKHO1 TPMT S100A14 GPHN GLTPD2 CAND1 CAMKK1
GET3 DHODH HIF1A TESMIN NFKB2 DPYD A0A5G2QX73 ACAP2 MRM3 F1RYG3 LEP ARHGAP42 ACTC1 CDH13 FANCL POLR2A ATOH8 NPHP1 BCAT1 HOXA10 ABHD5 MAP9 ADAM17 CELSR2 TPH1
KRT12 ATXN1 ENO2 GAP43 ELP6 TXNDC5 ZBTB7A IER2 LSM6 TRAPPC9 ZNF630 NHERF4 TRIM3 VAMP8 PPA1 RANBP3L TRIM47 NRBF2 FBXO47 SPHK2 WDR54 TBCB PPP1R14C NOD2 TMEM79
UBE3A RNF17 CPNE3 CTSF ESRRA EIF3F TRIM41 CCT7 USP36 ALOX12 VBP1 PIR PNPT1 RNF31 TRIM24 MON1B NT5C UBQLN2 SLC16A7 KCNAB2 RANGAP1 RNF122 KRT27 GPSM2 EPS8L3
A0A287AWW2 UVRAG MALRD1 DARS1 NFE2L2 SLC24A4 PLCH2 CLEC11A PTS SAMD5 NRAP BAG3 INPP5F UBE2Q2 RPS15A NQO2 CENPF PABPC1L MPLKIP KCNS3 PMM1 FCHSD2 CHMP4A NMD3 ATP2C1
CASP8AP2 MAP3K14 SH3BP5L PPID PRKCE NOCT METTL27 PEA15 CDKN1A EIF2S2 HAL SDCCAG8 PPP1R3G DYNC1I1 A0A286ZYG1 NUMA1 RAPGEF6 PDCD6IP IL1R2 RGS17 IPO7 CDAN1 SOX8 DHX37 EXOSC4
TYK2 ALOX15B GPS2 CFAP299 WIPI1 ZNF70 EIF2S1 PIWIL3 SYNPO2L A0A287A0I2 RNF123 ANK1 A0A4X1SY47 PANK1 DPYSL4 IKZF3 RNF6 SORBS2 MEN1 PFKM HIF1AN ELMO1 GPD1L LOC100623387 MFHAS1
DBNDD1 KDF1 RAP2C PIP4K2C CIAO1 HDAC5 LSM3 TARS3 MITF SPG21 MAP3K4 ARFGAP3 SYT1 CACYBP SNX9 NFAT5 RBM22 ATP6AP2 KPNA6 NANOS1 GDPD5 RPS11 NIBAN1 PCTPA GC
A0A8W4FJK6 XPNPEP3 CIP2A MAGEB18 DFFA CIRBP HTR1B SACS TMEM258 BCL9 CASC3 SMAD5 MRTO4 UNC13B DNAJB1 CUTC C1QL1 PSMC1 ZNF287 AKAP8L CDK11 CLEC7A LOC110256480 RNF8 EXOSC7
SLIRP YTHDF2 NCK2 TDRKH ARHGEF10 FNDC3A ECD ASPH EPAS1 WAS MDM4 ABL2 A0A8W4FQ06 ARHGDIB PPP1R21 IFI35 NCBP2 DNAJC5G ST13 DDX42 RABL6 FAM174C LOC106507258 APEX2 FLCN
ADH5 RBP1 PRKAB1 STK38 EML4 PARD6A PLEKHA1 PPFIA3 SOCS7 NDRG4 AHR GRK2 SPRY2 TMED3 CDKL2 SMG5 ITPR1 CASP8 HDLBP SUN1 UBQLN4 FHL3 CALCRL DVL3 GTF2I
TGM5 ADRA1B PLEKHA4 TRPC6 EIF3I HSPA4L DENND6A RANBP3 MAB21L2 PKNOX2 ALDH1A3 ABHD12 CST7 RAB1A LMLN CALR ADH1C LOC110256481 COPS7A GTF2A1 RNASEH1 AFP DEUP1 PIAS4 A0A287BJ29
LOC100151870 LSG1 IFT46 SACK1D SH3GLB2 POLR3B EPHX2 RPS27A CIT ARMC1 SOHLH2 ACAP1 PLD1 CTU1 AOX2 ROCK2 USP9X NTN3 TOR1A TSPOAP1 GOLT1B DARS2 FAF1 ICA1L BRIP1
VAX2 SLC23A1 SLU7 SNX10 NF1 LOC100738684 COP1 RRAGC TMED7 AFAP1L2 ANKHD1 SLC39A11 CELF3 KCTD11 ADA CAMKK2 TRIM29 SRSF7 CRBN SEPSECS SET LIMD1 HECA TECPR1 GALM
CYTH1 A0A4X1USS0 EIF4E1B HCFC2 SCYL1 CIDEB PCID2 PITX2 SPINT2 EMC2 SERPINH1 CLTRN USP46 EYA1 POU2AF3 USP12 PPIH LRRK1 EMC6 STRAP METTL13 YWHAZ RUSC1 FABP3 DOCK8
POU4F1 CES1 MAEA ENGASE TUFT1 TDP1 VPS16 A0A286ZRI9 TTC5

Genes annotated directly: located in, IEA; ISS (69):
ME1, SOX10, SLC9A1, FTL, GPX4, PDZD11, APEH, ATG5, ATP6V1A, TALDO1, RPS20, AR, SREBF1, ARHGEF2, ISG20, KITLG, SOD1, DDX4, BECN1, VEGFA, PRKACB, APP, UBA52, SERPINB1, ASPA,
NFATC1, MAEL, LOC100739163, RPL5, OGT, BGLAP, TFF3, RAB1B, SPATA18, RTCB, PPP2CB, CLIC1, MSRB1, TPT1, WT1, GNMT, DHFR, AK1, RPL14, AQP1, NR3C1, CHI3L1, CDC42, DESI2, ACP1,
BID, EGR2, MYD88, VCP, COPS6, RPS9, COPB1, RPS19, RPL13A, PRDX2, HPD, DSG1, HSP90AA1, RPL10, NTN1, PLIN3, PIP4K2A, PTBP1, CLU

Genes annotated directly: is active in, IBA | located in, IEA (926):
A0A286ZM55, A0A286ZW56, A0A287A3I4, A0A287A3T5, A0A287AAJ8, A0A287AB25, A0A287B6G2, A0A287BH83, A0A287BKN3, A0A287BPX1, A0A5G2QV38, A0A8W4FIF9, A0A8W4FJQ9, A0A8W4FLF1, ABHD14B, ACMSD, ACOT11, ACSBG1, ACSBG2, ACTB, ACTL7B, ACTR5, ADAD2, ADAP1, ADAP2,
ADAR, ADAT2, ADAT3, ADGRV1, ADRM1, ADSS1, ADSS2, AFG1L, AFG2A, AFMID, AGAP2, AGAP3, AGBL5, AGFG1, AGTPBP1, AHSP, AICDA, AIFM2, AK5, AK6, AK8, ALDH3A1, ALKBH8, ALS2CL, ANKLE1,
ANKRD37, ANKRD54, ANKS6, ANXA4, APBB2, APBB3, APIP, APOBEC1, APRT, ARAP1, ARAP2, ARF4, ARF6, ARG1, ARHGAP15, ARHGAP18, ARHGAP19, ARHGAP27, ARHGAP29, ARHGAP4, ARHGEF11, ARHGEF12, ARHGEF25, ARHGEF37, ARHGEF38,
ARHGEF5, ARIH1, ARIH2, ARL4C, ARL4D, ARL6, ARPP19, ARRB1, ARRB2, ARRDC3, ARVCF, ATCAY, ATG4A, ATG4C, ATG7, AXDND1, AZI2, BAG1, BAG4, BCAR1, BCDIN3D, BDH2, BEX3, BEX4, BEX5,
BFSP1, BIRC2, BLMH, BLNK, BOLL, BRAP, BRINP1, BRSK1, BTG3, BTRC, BYSL, BZW1, BZW2, C1orf116, CA1, CABYR, CAD, CAMK1D, CAMK1G, CAP1, CAPN8, CAPRIN1, CAPRIN2, CARD11, CARD14,
CARS1, CASP10, CASP6, CAVIN1, CAVIN2, CBS, CCDC125, CCDC172, CCDC184, CCDC78, CCDC88A, CCDC88C, CCND1, CCND3, CCNG2, CCNO, CCR2, CD74, CDADC1, CDC123, CDC42BPA, CDC42BPG, CDC42EP1, CDC42EP2, CDC42EP3,
CDC42EP4, CDC42EP5, CDC7, CDH2, CDIN1, CDK2, CDK5R1, CDK5R2, CDK6, CDKN1C, CDKN2A, CDKN2C, CELF4, CELF5, CELF6, CERKL, CFAP418, CFAP65, CHODL, CHUK, CIAPIN1, CIB1, CIB2, CLIC3, CLIC4,
CLMN, CLNK, CLNS1A, CMPK1, CMTR2, CNBP, CNP, COPS5, CPEB2, CPEB3, CPEB4, CRK, CRTC1, CRTC2, CRTC3, CRY1, CRY2, CRYM, CSNK1G1, CSNK1G2, CSNK1G3, CST11, CTH, CTHRC1, CTNNB1,
CTNND1, CTPS1, DAB1, DAB2, DACT1, DACT3, DCUN1D2, DCUN1D3, DDC, DDIAS, DDX5, DDX60, DGUOK, DHX30, DHX58, DICER1, DISP3, DLEC1, DMWD, DNAAF11, DNAAF2, DNAAF6, DNAJB3, DNAJC12, DNMBP,
DNMT3A, DNMT3L, DNPEP, DOCK1, DOCK3, DOCK5, DPPA5, DRC9, DRG1, DRG2, DSP, DTD1, DTD2, DUS2, DUSP1, DUSP10, DUSP16, DUSP18, DUSP26, DUSP3, DUSP6, DUSP8, DUSP9, DYNLRB2, DYRK2,
DYRK3, DYRK4, DZIP1, DZIP3, EEF1AKMT2, EEF1E1, EFCAB9, EGLN1, EGLN3, EHD1, EHD2, EHD3, EHD4, EIF2AK1, EIF2AK4, EIF4ENIF1, EIF5B, ELP3, ELP4, EMP2, ENC1, ENDOV, EPM2A, EPRS1, EPS15L1,
ERI1, F1RI37, F1RUK3, F1RWZ8, F1SJA8, FAM89B, FARS2, FARSA, FBXL15, FBXO10, FBXO11, FBXO17, FBXO38, FBXO40, FBXO44, FBXO48, FBXO5, FBXO9, FEZ1, FGD1, FGD2, FGD4, FGF1, FIGNL1, FKBP6,
FNIP1, FNIP2, FPGS, FRAT1, FTSJ1, FUBP3, GAB1, GAB2, GAD1, GAD2, GADD45A, GAN, GARS1, GCH1, GDPGP1, GGNBP2, GLA, GLE1, GLUL, GLYCTK, GMPPA, GNA12, GNA13, GNAT3, GNPDA1,
GNPDA2, GPCPD1, GRAP2, GRB14, GRK5, GSKIP, GSTCD, GSTO2, GSTT4, GYG1, GYG2, GYS1, HAAO, HABP4, HDAC10, HDAC4, HDAC6, HDAC9, HEBP2, HECW1, HECW2, HENMT1, HERC2, HERC3, HERC5,
HEXIM1, HEXIM2, HINT1, HIPK1, HIPK2, HIPK3, HIPK4, HNRNPK, HOMER2, HOMER3, HSPA1B, HSPA6, HSPB3, HSPB6, HSPB7, HSPB8, HSPB9, HUWE1, HYAL1, I3L5Q9, I3LCL5, IBTK, IDO1, IDO2, IFT20,
IGF2BP1, IGF2BP2, IGF2BP3, IGHMBP2, IKBKB, IKBKE, IL11, IMPA2, IMPACT, IMPDH1, INCA1, INTS3, INTU, IP6K1, IP6K3, IPO5, IRAK1, IRAK4, ISCU, ISYNA1, ITPKC, ITSN1, JMJD4, JMJD6, JMJD7,
JTB, KANK1, KANK2, KANK4, KATNA1, KATNAL1, KATNAL2, KBTBD2, KBTBD6, KBTBD7, KCTD20, KIAA1191, KIF16B, KIF18A, KIF18B, KIF20B, KIF3B, KIF3C, KIF5B, KIF5C, KLHDC3, KLHL10, KLHL2, KLHL20, KLHL24,
KLHL31, KLHL41, KSR1, KSR2, LCP1, LCP2, LGALS8, LHPP, LIMK1, LIMK2, LLGL2, LNX1, LOC100152150, LOC100153094, LOC100513130, LOC100517649, LOC100518330, LOC100519098, LOC100519606, LOC100523624, LOC100620540, LOC100622590, LOC100739485, LOC102165807, LOC102166523,
LOC110258323, LOC733579, LRCH1, LRRC1, LRRC8B, LRRC8C, LRRC8D, LRRC8E, MACC1, MACF1, MAGI1, MAP3K10, MAP3K12, MAP3K13, MAP3K20, MAP4K5, MAPK15, MAPK6, MAPK8IP1, MAPK8IP2, MAPK9, MAPKAPK2, MARCKS, MARK1, MARK2,
MARK3, MARK4, MCC, MCF2L, MCM3AP, MDFIC, MDM2, MEDAG, MEIOC, METTL23, MIB1, MIB2, MKKS, MLF2, MLKL, MMACHC, MOB2, MOCS3, MOK, MPDZ, MROH1, MROH2A, MROH2B, MROH7, MSI1,
MSMP, MSTO1, MTHFS, MTM1, MTMR1, MTMR10, MTMR11, MTMR12, MTMR2, MTMR3, MTMR7, MTMR8, MTMR9, MTOR, MTPN, MVP, MX2, MYH9, MYLK, MYLK2, MYO18A, MYO18B, MYO1A, MYO1C, MYO1E,
MYO5A, MYO5B, NAA15, NAA25, NADSYN1, NARS1, NCCRP1, NCF1, NCK1, NDRG1, NDRG2, NECAB1, NECAB3, NEDD1, NEDD4, NEDD4L, NELL1, NFKBIE, NIF3L1, NKD1, NKD2, NLK, NLRP12, NLRP9, NME1,
NME3, NMI, NPEPL1, NPM1, NPPA, NR0B2, NRBP2, NRIP2, NSMF, NSUN2, NT5C3A, NT5C3B, NUDC, NUDT1, NUDT4, NUMBL, O19074, OAZ3, OCRL, ODAD4, ODAM, OGFOD1, OLA1, OPHN1, OPTN,
OSGEP, OTUD7A, OTUD7B, OTULIN, P4HTM, PABIR1, PABPN1L, PACSIN1, PACSIN3, PADI1, PADI3, PADI4, PADI6, PAFAH1B1, PAFAH1B2, PAFAH1B3, PAIP2, PAK2, PALMD, PAOX, PARP14, PARP9, PASK, PAWR, PBLD,
PCBP1, PCBP2, PCBP3, PCBP4, PCMTD1, PDCL, PDCL3, PER1, PER2, PFDN1, PFDN6, PHLPP1, PHYHIP, PHYHIPL, PI4KA, PIH1D1, PIK3C2A, PIK3C2B, PIK3CD, PIM1, PIM2, PIM3, PITHD1, PITPNA, PITPNC1,
PJA2, PJVK, PKM, PKMYT1, PKP1, PKP2, PKP3, PLAA, PLAAT1, PLCB2, PLCD1, PLCH1, PLEKHA2, PLEKHH2, PLK3, PLK5, PLS1, PLS3, PNCK, PNPLA1, PPL, PPP1CB, PPP1R12A, PPP1R12C, PPP1R1B,
PPP3CA, PPP3CB, PRDX5, PRKAB2, PRKCH, PRKRA, PRR11, PRUNE1, PRX, PRXL2A, PSTPIP2, PTGS1, PTGS2, PTPA, PTPN1, PTPN11, PTPN12, PTPN13, PTPN18, PTPN22, PTPN3, PTPN4, PTTG1IP, PUM1, PUS10,
PVALB, PXK, QDPR, RABGGTA, RAF1, RANBP17, RANBP6, RANBP9, RARS1, RARS2, RASSF2, RBPMS2, RCBTB1, RCC1, RECQL4, RGCC, RGN, RGS12, RGS14, RGS22, RIGI, RIMKLA, RIMKLB, RIPK1, RIPK2,
RIPK3, RIPK4, RIPOR1, RMND5B, RNF126, RNF135, RNF14, RNF144A, RNF144B, RNF167, RNF182, RNF217, RNF34, RNPS1, ROPN1, ROPN1L, RPRM, RPS6KA5, RPS6KB1, RPS6KB2, RPTOR, RSAD1, RUFY2, RWDD1, S100A1,
S100A11, S100A12, S100B, SACK1B, SAMSN1, SART3, SASH3, SBF2, SCEL, SDCBP, SDCBP2, SEC14L1, SEC14L5, SEC23IP, SEPHS1, SERBP1, SERGEF, SERPINB8, SERPINB9, SERTAD1, SERTAD2, SFRP4, SGSM2, SH2D4B, SH3BP4,
SH3PXD2A, SHOC2, SHQ1, SHTN1, SIAH2, SIAH3, SIK1, SKAP1, SKAP2, SKOR2, SKP1, SLA2, SLBP, SMAP1, SMOX, SNCG, SORBS1, SPA17, SPAST, SPATA2, SPMIP9, SRARP, SRCIN1, SRPK1, SRRD,
SSH1, STAT2, STK11, STK24, STK25, STK26, STK3, STK35, STK36, STK4, STMN2, STOX1, STUB1, STXBP5, STXBP5L, STYX, SUFU, SULT1A3, SULT1B1, SULT1C2, SULT1C3, SULT1C4, SULT1E1, SULT2B1, SVIL,
SYNJ1, TAOK1, TAOK3, TARBP2, TARS1, TBC1D13, TBC1D2, TBCC, TBK1, TDRD9, TESC, TESK1, TGFBRAP1, TGM6, TH, THEMIS, THEMIS2, TIFA, TIPE1, TIPE2, TIRAP, TNFAIP3, TNFAIP8, TNIK, TNNI3K,
TNPO1, TNPO2, TOLLIP, TP53I13, TPD52, TPRG1, TRAF1, TRAF4, TREX1, TRIM13, TRIM17, TRIM21, TRIM27, TRIM32, TRIM34, TRIM35, TRIM39, TRIM4, TRIM52, TRIM55, TRIM6, TRIM63, TRIM67, TRIM68, TRIM69,
TRIM7, TRIM9, TRIO, TRIP6, TRMT11, TRMT112, TRMT5, TSACC, TSN, TSNAX, TSNAXIP1, TSR3, TSTD1, TTBK1, TTC17, TTI1, TTLL12, TUBB, TUBB1, TUBB3, TUBD1, TUBG2, TXNDC9, UBA1, UBA6,
UBAP2, UBASH3A, UBE4A, UBE4B, UBXN1, UBXN6, UCHL1, UCHL5, UCKL1, ULK3, UNC45B, UPF1, UPF2, UPF3A, UPF3B, UPRT, USP2, USP21, VASH1, VASH2, VAV2, VIPAS39, VPS4A, VPS4B, VRK1,
VRK2, VRK3, VWCE, WDR11, WEE2, WNK2, WNK3, WNK4, WWC1, WWP1, WWP2, XIAP, XPO1, XPO4, XPO5, YWHAH, ZBP1, ZCCHC3, ZCCHC4, ZDHHC18, ZMYND10, ZMYND19, ZMYND8, ZNRF2, ZPR1,
ZRANB1

Genes annotated directly: is active in, IEA (40):
CGAS, DPP8, EIF4EBP2, FBXO28, FBXO41, FXR1, GALNT3, GZMA, GZMB, INPP5D, IRS2, KAT2B, KCTD10, KLHDC10, LATS1, LATS2, MOB1A, MVD, NPR2, ORC4, PAK4, RC3H2, RNF7, SLC1A1, TAB2,
TAX1BP1, TIFAB, TRAF7, TRMT1, TSLIG1, UBL7, UCMA, USP16, USP18, USP38, USP5, VPS54, WDR48, WDR73, WWC2

Genes annotated directly: is active in, IEA | located in, IEA (32):
AMBRA1, PSMA2, FBXW8, KPNA2, KPNA4, BLVRB, SMAD6, RASA1, FEM1A, FRK, BTK, PSMA6, LOC100620274, AARS1, TRIM25, RBX1, PSMA5, PSMA1, TRIM45, TNIP2, USP25, PSMA4, ATG3, PSMB2, NEURL3,
LCK, PSMB3, TRIM14, EP300, YARS1, FBXO31, TRIM65

Genes annotated directly: is active in, IBA; IEA (12):
VAV1, TRAF5, FASN, RNF39, UBR4, NLRP4, DENR, ULK1, WWC3, QTMAN, SENP7, QTGAL

Genes annotated directly: part of, IEA (8):
RGS16, RGS4, CDK1, CXADR, FXR2, LOC102166225, IL33, HAS2

Genes annotated directly: is active in, IBA; IEA | located in, IEA (17):
- CASP7 (caspase 7)
- HSPA8 (heat shock protein family A (Hsp70) member 8)
- IFIH1 (interferon induced with helicase C domain 1)
- IPO4 (importin 4)
- KCMF1 (potassium channel modulatory factor 1)
- KPNB1 (karyopherin subunit beta 1)
- MAPK3 (mitogen-activated protein kinase 3)
- PIK3CB (phosphatidylinositol-4,5-bisphosphate 3-kinase catalytic subunit beta)
- PLCB3 (phospholipase C beta 3)
- PSMB1 (proteasome 20S subunit beta 1)
- PTPN6 (protein tyrosine phosphatase non-receptor type 6)
- SMURF2 (SMAD specific E3 ubiquitin protein ligase 2)
- TRAF2 (TNF receptor associated factor 2)
- TRIM23 (tripartite motif containing 23)
- UBA7 (ubiquitin like modifier activating enzyme 7)
- UBR5 (ubiquitin protein ligase E3 component n-recognin 5)
- YRDC (yrdC N6-threonylcarbamoyltransferase domain containing)

Genes annotated directly: located in, ISS; IEA (100):
- ABCF1 (ATP binding cassette subfamily F member 1)
- ACE (angiotensin I converting enzyme)
- ADAM10 (ADAM metallopeptidase domain 10)
- AHCY (adenosylhomocysteinase)
- AKIRIN2 (akirin 2)
- ALDH9A1 (aldehyde dehydrogenase 9 family member A1)
- ARL6IP5 (ADP ribosylation factor like GTPase 6 interacting protein 5)
- CA3 (carbonic anhydrase 3)
- CAV1 (caveolin 1)
- CDH5 (cadherin 5)
- CFAP52 (cilia and flagella associated protein 52)
- CLEC3B (C-type lectin domain family 3 member B)
- COMT (catechol-O-methyltransferase)
- COPS4 (COP9 signalosome subunit 4)
- COX17 (cytochrome c oxidase copper chaperone COX17)
- CRYL1 (crystallin lambda 1)
- CSNK1A1 (casein kinase 1 alpha 1)
- DCPS (decapping enzyme, scavenger)
- DCTN1 (dynactin subunit 1)
- DCTN3 (dynactin subunit 3)
- DES (desmin)
- EIF4A3 (eukaryotic translation initiation factor 4A3)
- ESR1 (estrogen receptor 1)
- FABP4 (fatty acid binding protein 4)
- FYN (FYN proto-oncogene, Src family tyrosine kinase)
- GAPDH (glyceraldehyde-3-phosphate dehydrogenase)
- GPI (glucose-6-phosphate isomerase)
- GPX1 (glutathione peroxidase 1)
- HMGB2 (high mobility group box 2)
- HOPX (HOP homeobox)
- HPCA (hippocalcin)
- HPRT1 (hypoxanthine phosphoribosyltransferase 1)
- IGFBP5 (insulin like growth factor binding protein 5)
- IL1A (interleukin 1 alpha)
- IRF1 (interferon regulatory factor 1)
- LGALS1 (galectin 1)
- LIMA1 (LIM domain and actin binding 1)
- MIF (macrophage migration inhibitory factor)
- MLC1 (modulator of VRAC current 1)
- MYC (MYC proto-oncogene, bHLH transcription factor)
- NAMPT (nicotinamide phosphoribosyltransferase)
- NFKBIA (NFKB inhibitor alpha)
- PDE2A (phosphodiesterase 2A)
- PPARG (peroxisome proliferator activated receptor gamma)
- PPIA (peptidylprolyl isomerase A)
- PRDX6 (peroxiredoxin 6)
- PREP (prolyl endopeptidase)
- PSMC5 (proteasome 26S subunit, ATPase 5)
- RAB34 (RAB34, member RAS oncogene family)
- RAB5A (RAB5A, member RAS oncogene family)
- RABAC1 (Rab acceptor 1)
- RACK1 (receptor for activated C kinase 1)
- RAE1 (ribonucleic acid export 1)
- RALGAPA1 (Ral GTPase activating protein catalytic subunit alpha 1)
- RGS2 (regulator of G protein signaling 2)
- RGS5 (regulator of G protein signaling 5)
- RPL10A (ribosomal protein L10a)
- RPL11 (ribosomal protein L11)
- RPL15 (ribosomal protein L15)
- RPL21 (ribosomal protein L21)
- RPL22 (ribosomal protein L22)
- RPL23 (ribosomal protein L23)
- RPL27A (ribosomal protein L27a)
- RPL29 (ribosomal protein L29)
- RPL3 (ribosomal protein L3)
- RPL31 (ribosomal protein L31)
- RPL32 (ribosomal protein L32)
- RPL35 (ribosomal protein L35)
- RPL36AL (ribosomal protein L36a like)
- RPL4 (ribosomal protein L4)
- RPL7A (ribosomal protein L7a)
- RPLP0 (ribosomal protein lateral stalk subunit P0)
- RPS13 (ribosomal protein S13)
- RPS14 (ribosomal protein S14)
- RPS15 (ribosomal protein S15)
- RPS16 (ribosomal protein S16)
- RPS17 (ribosomal protein S17)
- RPS18 (ribosomal protein S18)
- RPS3 (ribosomal protein S3)
- RXRG (retinoid X receptor gamma)
- SARM1 (sterile alpha and TIR motif containing 1)
- SAT2 (spermidine/spermine N1-acetyltransferase family member 2)
- SMAD3 (SMAD family member 3)
- SMAD4 (SMAD family member 4)
- SMYD2 (SET and MYND domain containing 2)
- SOCS2 (suppressor of cytokine signaling 2)
- SPEF2 (sperm flagellar and cilia associated 2)
- SRSF1 (serine and arginine rich splicing factor 1)
- SRY (sex determining region Y)
- STING1 (stimulator of interferon response cGAMP interactor 1)
- SUMO1 (small ubiquitin like modifier 1)
- TFE3 (transcription factor binding to IGHM enhancer 3)
- TGFB1 (transforming growth factor beta 1)
- THRA (thyroid hormone receptor alpha)
- TMEM86B (transmembrane protein 86B)
- TOP2A (DNA topoisomerase II alpha)
- TP53 (tumor protein p53)
- TRAPPC2 (trafficking protein particle complex subunit 2)
- VDR (vitamin D receptor)
- VIM (vimentin)

Genes annotated directly: located in, IEA | is active in, IBA (6):
- POC1A (POC1 centriolar protein A)
- CDC25C (cell division cycle 25C)
- SPG11 (SPG11 vesicle trafficking associated, spatacsin)
- ENSA (endosulfine alpha)
- UCHL3 (ubiquitin C-terminal hydrolase L3)
- LMCD1 (LIM and cysteine rich domains 1)

Genes annotated directly: is active in, IBA | located in, ISS; IEA (21):
- BIRC5 (baculoviral IAP repeat containing 5)
- CCND2 (cyclin D2)
- CRYAA (crystallin alpha A)
- CRYAB (crystallin alpha B)
- FBP1 (fructose-bisphosphatase 1)
- FBXL16 (F-box and leucine rich repeat protein 16)
- FBXO32 (F-box protein 32)
- GPN2 (GPN-loop GTPase 2)
- HSPA1A (heat shock protein family A (Hsp70) member 1A)
- IKBKG (inhibitor of nuclear factor kappa B kinase regulatory subunit gamma)
- KEAP1 (kelch like ECH associated protein 1)
- MOS (MOS proto-oncogene, serine/threonine kinase)
- NME2 (NME/NM23 nucleoside diphosphate kinase 2)
- PPP2R1A (protein phosphatase 2 scaffold subunit Aalpha)
- PRKAA2 (protein kinase AMP-activated catalytic subunit alpha 2)
- SEPHS2 (selenophosphate synthetase 2)
- TES (testin LIM domain protein)
- TRAF6 (TNF receptor associated factor 6)
- TRIM15 (tripartite motif containing 15)
- TXNIP (thioredoxin interacting protein)
- UGP2 (UDP-glucose pyrophosphorylase 2)

Genes annotated directly: is active in, IBA | located in, ISS (12):
- ADIG (adipogenin)
- ANXA2 (annexin A2)
- DSTN (destrin, actin depolymerizing factor)
- GAS2L1 (growth arrest specific 2 like 1)
- MT-2B (metallothionein-2A)
- MT1A (metallothionein 1A)
- MT1C
- MT1D (metallothionein-1E)
- MT1E (metallothionein-1E-like)
- MT1F
- MT2B
- PKP4 (plakophilin 4)

Genes annotated directly: located in, IEA; ISS | is active in, IBA (7):
- CAPN3 (calpain 3)
- MYO7A (myosin VIIA)
- OXSR1 (oxidative stress responsive kinase 1)
- SNCA (synuclein alpha)
- STAT3 (signal transducer and activator of transcription 3)
- STAT5B (signal transducer and activator of transcription 5B)
- TXNRD1 (thioredoxin reductase 1)

Genes annotated directly: is active in, IEA | located in, ISS; IEA (5):
KCNQ1, DHX16, PSMB7, PPP2CA, SOX4

Genes annotated directly: located in, ISS (6):
AIF1, BCL2L1, BDNF, CCL3L1, MEF2C, RHOA

Shown not to apply (1):
- PM20D2 (peptidase M20 domain containing 2): is active in, IBA

Complexes and other annotated entities (9):
- lncRNA (ENSSSCG00005029672.1): located in, IEA
- lncRNA (ENSSSCG00025076238.1): located in, IEA
- lncRNA (ENSSSCG00035023802.1): located in, IEA
- lncRNA (ENSSSCG00055024826.1): located in, IEA
- sRNA (ENSSSCG00070003613.1): located in, IEA
- sRNA (ENSSSCG00070003615.1): located in, IEA
- sRNA (ENSSSCG00070017337.1): located in, IEA
- sRNA (ENSSSCG00070017344.1): located in, IEA
- sRNA (ENSSSCG00070023518.1): located in, IEA
